# mir-6511

Organism: Homo sapiens
Source: miEAA, miRBase Family precursor

microRNAs (6):
hsa-mir-6511a-1, hsa-mir-6511a-2, hsa-mir-6511a-3, hsa-mir-6511a-4, hsa-mir-6511b-1, hsa-mir-6511b-2
